Disease: cataract 27
Species: Xenopus tropicalis
Database: Alliance of Genome Resources disease annotations
Description: A cataract that has material basis in mutation in the region 2p12.
Identifier: DOID:0110233
Synonyms: cataract 27 nuclear progressive; Cataract, Congenital, Nuclear Progressive; CCNP; CTRCT27; nuclear progressive cataract
Parent terms: is a genetic disease; is a cataract
Evidence codes: IEA electronic annotation

Associated genes (1):
- pax6 (paired box 6): implicated via orthology, IEA based on PAX6 (Hsa)
